Organism: Homo sapiens
Source: Harmonizome dataset CTD Gene-Chemical Interactions
Set type: chemical
Association: gene-chemical associations by manual literature curation
Measurement: association by literature curation

Genes (24):
MT3 DUSP23 ATP8B1 SOD2 MAPK1 ABCB1 ALB HSD11B2 IL1A GAD2 GAD1 CFTR ABCC1 TF CHUK PAH CHAT APEX1 TH TNF VDAC1 SP1 HOXB13 SLC12A5

Gene list: Ethylmaleimide
Link: http://ctdbase.org/detail.go?type=chem&acc=D005033
